# pericardium development (GO:0060039)

Organism: Mus musculus
Source: miEAA, GO Annotations indirect mature

microRNAs (41):
mmu-miR-129-5p, mmu-miR-136-5p, mmu-miR-140-3p, mmu-miR-140-5p, mmu-miR-15a-5p, mmu-miR-17-5p, mmu-miR-1894-5p, mmu-miR-1897-5p, mmu-miR-18a-5p, mmu-miR-18b-5p, mmu-miR-19b-3p, mmu-miR-22-3p, mmu-miR-23b-3p, mmu-miR-23b-5p, mmu-miR-24-3p, mmu-miR-27a-3p, mmu-miR-27b-3p, mmu-miR-301b-3p, mmu-miR-324-3p, mmu-miR-326-3p, mmu-miR-329-3p, mmu-miR-330-5p, mmu-miR-340-5p, mmu-miR-3473c, mmu-miR-34b-3p,
mmu-miR-362-3p, mmu-miR-362-5p, mmu-miR-378b, mmu-miR-3971, mmu-miR-425-5p, mmu-miR-466f-3p, mmu-miR-466q, mmu-miR-467f, mmu-miR-497b, mmu-miR-501-5p, mmu-miR-541-5p, mmu-miR-669c-3p, mmu-miR-687, mmu-miR-760-5p, mmu-miR-7b-5p, mmu-miR-9-5p
